Organism: Homo sapiens
Source: Harmonizome dataset HMDB Metabolites of Enzymes
Set type: metabolite
Association: protein-metabolite associations by manual literature curation
Measurement: association by literature curation

Genes (9):
- ABCB11 (ATP binding cassette subfamily B member 11)
- ABCC3 (ATP binding cassette subfamily C member 3)
- FABP6 (fatty acid binding protein 6)
- SLC10A1 (solute carrier family 10 member 1)
- SLC10A2 (solute carrier family 10 member 2)
- SLCO1A2 (solute carrier organic anion transporter family member 1A2)
- SLCO1B1 (solute carrier organic anion transporter family member 1B1)
- SLCO1B3 (solute carrier organic anion transporter family member 1B3)
- SLCO4A1 (solute carrier organic anion transporter family member 4A1)

Gene list: 3a,7b,12a-Trihydroxy-5a-Cholanoic acid
Link: http://www.hmdb.ca/metabolites/HMDB00432
